GO term: proton transmembrane transporter activity
Species: Caenorhabditis elegans
Database: Gene Ontology annotations
Description: Enables the transfer of a proton from one side of a membrane to the other.
Identifier: GO:0015078
Synonyms: hydrogen ion transmembrane transporter activity; proton transporter activity
Parent terms: is a monoatomic cation transmembrane transporter activity
Child terms with annotated genes: cytochrome-c oxidase activity (3); acetylcholine:proton antiporter activity (1); quinol-cytochrome-c reductase activity (3); NADH dehydrogenase (ubiquinone) activity (15); P-type proton-exporting transporter activity (1); proton-translocating NAD(P)+ transhydrogenase activity (1); proton channel activity (26); solute:proton symporter activity (4); monoamine:proton antiporter activity (3); proton-transporting ATPase activity, rotational mechanism (18); metal cation:proton antiporter activity (8)
Aspect: molecular function
Evidence codes: IEA electronic annotation; NAS non-traceable author statement

Genes annotated directly (2):
- vha-10 (putative V-type proton ATPase subunit G): enables, NAS PMID:16005300
- vha-11 (V-type proton ATPase subunit C): enables, NAS PMID:10846178; IEA

Genes annotated directly: enables, IEA (12):
vha-1 asb-2 R04F11.2 asb-1 asg-2 vha-2 vha-4 atp-6 Y82E9BR.3 atp-5 atp-4 asg-1

Further genes annotated to more specific terms (70):
atp-1, atp-2, atp-3, cat-1, ctc-1, ctc-2, ctc-3, cyc-1, CYTB, F58F12.1, gas-1, hmit-1.1, hmit-1.2, hmit-1.3, hpo-18, isp-1, M02D8.3, ND1, ND2, ND3, ND4, ND5, ND6, ndfl-4, nduf-2.2,
nduf-7, ndus-8, nduv-2, nhx-1, nhx-2, nhx-3, nhx-5, nhx-6, nhx-9, nnt-1, nuo-1, nuo-2, nuo-5, otpl-1, otpl-2, otpl-3, otpl-4, otpl-5, otpl-6, otpl-7, otpl-8, pbo-4, pept-3, R05D3.6, R53.4,
slc-17.1, spe-5, T26E3.7, unc-17, unc-32, vha-12, vha-13, vha-14, vha-15, vha-16, vha-17, vha-18, vha-5, vha-6, vha-7, vha-8, vha-9, vpat-1, Y69A2AR.18, ZC262.5
